TL02-59
Homo sapiens, Probes & Drugs

Targets (4):
- FES (FES proto-oncogene, tyrosine kinase): biochemical pActivity 7.29
- MAP3K7 (mitogen-activated protein kinase kinase kinase 7): biochemical pActivity 6.89
- MAP4K2 (mitogen-activated protein kinase kinase kinase kinase 2): biochemical pActivity 7.52
- FER (FER tyrosine kinase): biochemical pActivity 7.44
